Organism: Mus musculus
Source: Mouse Genome Informatics, Mammalian Phenotype annotations of single-gene genotypes

Genes whose perturbation gives this phenotype (31):
- Ppara (peroxisome proliferator activated receptor alpha): Ppara<tm1Gonz>/Ppara<tm1Gonz> PMID:10951268
- Kdf1: Kdf1<tm1a(EUCOMM)Wtsi>/Kdf1<tm1a(EUCOMM)Wtsi> PMID:24075906; Kdf1<shd>/Kdf1<tm1a(EUCOMM)Wtsi> PMID:24075906; Kdf1<shd>/Kdf1<shd> PMID:24075906
- St14 (suppression of tumorigenicity 14 (colon carcinoma)): St14<tm2Bug>/St14<tm2Bug> PMID:14638864; St14<tm1Bug>/St14<tm1Bug> PMID:14638864
- Tuft1 (tuftelin 1): Tuft1<tm1a(KOMP)Wtsi>/Tuft1<tm1a(KOMP)Wtsi> PMID:37716648
- Zfp750 (zinc finger protein 750): Zfp750<tm1b(EUCOMM)Wtsi>/Zfp750<tm1b(EUCOMM)Wtsi> PMID:37115925
- Ptgs2 (prostaglandin-endoperoxide synthase 2): Ptgs2<tm1Unc>/Ptgs2<tm1Unc> PMID:14630706
- Sfn (stratifin): Sfn<Er>/Sfn<Er> PMID:16239341
- Ptgs1 (prostaglandin-endoperoxide synthase 1): Ptgs1<tm1Unc>/Ptgs1<tm1Unc> PMID:14630706
- Abhd5 (abhydrolase domain containing 5): Abhd5<tm1.1Rze>/Abhd5<tm1.1Rze> PMID:20023287
- Trp63 (transformation related protein 63): Trp63<tm1Sin>/Trp63<tm1Sin> PMID:22274697
- Itgb5 (integrin beta 5): Itgb5<tm1Des>/Itgb5<tm1Des> PMID:10629031
- Cbs (cystathionine beta-synthase): Cbs<tm1Unc>/Cbs<tm1Unc> PMID:15386278
- Rassf9 (Ras association (RalGDS/AF-6) domain family (N-terminal) member 9): Rassf9<Tg(PDLIM7*)2Cml>/Rassf9<Tg(PDLIM7*)2Cml> PMID:21445300
- Gt(ROSA)26Sor (gene trap ROSA 26, Philippe Soriano): Gt(ROSA)26Sor<tm1.1(Loxl2)Acan>/Gt(ROSA)26Sor<tm1.1(Loxl2)Acan> PMID:25759215
- Plcd1 (phospholipase C, delta 1): Plcd1<tm1Tta>/Plcd1<tm1Tta> PMID:12805213
- Chuk (conserved helix-loop-helix ubiquitous kinase): Chuk<tm1Mka>/Chuk<tm1Mka> PMID:10195896; Chuk<tm1Aki>/Chuk<tm1Aki> PMID:10195895; Chuk<tm1Ver>/Chuk<tm1Ver> PMID:10346820; 1 more
- Ng (nackig): Ng/Ng PMID:686820
- Nipal4 (NIPA-like domain containing 4): Nipal4<tm1Akih>/Nipal4<tm1Akih> PMID:29174370
- Loxl2 (lysyl oxidase-like 2): Loxl2<tm1.2Acan>/Loxl2<tm1.2Acan> PMID:25759215
- Krt2 (keratin 2): Krt2<tm1a(KOMP)Wtsi>/Krt2<tm1a(KOMP)Wtsi> PMID:24751727
- Lrig1 (leucine-rich repeats and immunoglobulin-like domains 1): Lrig1<tm1Ita>/Lrig1<tm1Ita> PMID:12067728
- Grhl3 (grainyhead like transcription factor 3): Grhl3<tm1Bogi>/Grhl3<tm1Bogi> PMID:16949565
- Pou2f3 (POU domain, class 2, transcription factor 3): Pou2f3<tm1Rsd>/Pou2f3<tm1Rsd> PMID:9242494
- Cyp27b1 (cytochrome P450, family 27, subfamily b, polypeptide 1): Cyp27b1<tm1Star>/Cyp27b1<tm1Star> PMID:15102089
- Dsc1 (desmocollin 1): Dsc1<tm1Dga>/Dsc1<tm1Dga> PMID:11714727
- Hr (Hr, lysine demethylase and nuclear receptor corepressor): Hr<rhsl>/Hr<rhsl> PMID:15955095
- Sav1 (salvador family WW domain containing 1): Sav1<tm1Dlim>/Sav1<tm1Dlim> PMID:18369314
- Ift27 (intraflagellar transport 27): Ift27<tm1a(EUCOMM)Hmgu>/Ift27<tm1a(EUCOMM)Hmgu> PMID:26023097
- Ripk4 (receptor-interacting serine-threonine kinase 4): Ripk4<tm1Pmh>/Ripk4<tm1Pmh> PMID:12194825
- Sgpp1 (sphingosine-1-phosphate phosphatase 1): Sgpp1<tm1(KOMP)Vlcg>/Sgpp1<tm1(KOMP)Vlcg> PMID:23637227
- Irf6 (interferon regulatory factor 6): Irf6<Gt(OST398253)Lex>/Irf6<Gt(OST398253)Lex> PMID:17041601

Phenotype: abnormal keratinocyte differentiation
developmental anomaly of the cells of the epidermis that produce keratin in the process of differentiating into the dead and fully keratinized cells of the stratum corneum
Identifier: MP:0002656
Parent terms: is a abnormal keratinocyte morphology; is a abnormal cell differentiation
